negative regulation of aggregation involved in sorocarp development
Dictyostelium discoideum, Gene Ontology annotations

Any process that decreases the frequency, rate or extent of aggregation involved in sorocarp development. Aggregation involved in sorocarp development is the process whose specific outcome is the progression of the aggregate over time, from its formation to the point when a slug is formed. Aggregate development begins in response to starvation and continues by the chemoattractant-mediated movement of cells toward each other. The aggregate is a multicellular structure that gives rise to the slug.

Identifier: GO:0110014
Parent terms: is a negative regulation of response to nutrient levels; is a negative regulation of cellular process; is a negative regulation of developmental process; is a regulation of aggregation involved in sorocarp development
Regulates: negatively regulates aggregation involved in sorocarp development
Aspect: biological process
Evidence codes: IMP mutant phenotype

Genes annotated directly (1):
- DDB_G0288147 (PKC domain-containing protein, PE/DAG binding): acts upstream of or within, IMP PMID:28257811
